GO term: histone H3K27me3 reader activity
Species: Rattus norvegicus
Database: Gene Ontology annotations
Description: A histone reader that recognizes a histone H3 trimethylated at lysine 27.
Identifier: GO:0061628
Parent terms: is a histone H3 reader activity
Aspect: molecular function
Evidence codes: IBA biological aspect of ancestor; IEA electronic annotation; ISO sequence orthology; ISS sequence or structural similarity

Genes annotated directly (11):
- Cbx4 (chromobox 4): enables, IEA; ISO
- Cbx8 (chromobox 8): enables, ISO
- Cdyl (chromodomain Y-like): enables, IBA
- Cdyl2 (chromodomain Y-like 2): enables, ISO
- Chd5 (chromodomain helicase DNA binding protein 5): enables, ISS; ISO
- H1f2 (H1.2 linker histone, cluster member): enables, ISO
- Hdgfl2 (HDGF like 2): enables, ISS; IBA; ISO
- LOC134484061 (uncharacterized LOC134484061): enables, IBA
- Lrwd1 (leucine-rich repeats and WD repeat domain containing 1): enables, IEA; ISO
- Taf1 (TATA-box binding protein associated factor 1): contributes to, ISO
- Taf7 (TATA-box binding protein associated factor 7): contributes to, IEA; ISO
